# melanoma-pancreatic cancer syndrome

Organism: Homo sapiens
Source: GenCC gene-disease validity submissions

Genes (1):
- CDKN2A (cyclin dependent kinase inhibitor 2A): definitive (autosomal dominant, Ambry Genetics); definitive (autosomal dominant, ClinGen) PMID:7652577 PMID:7666917; strong (autosomal dominant, Genomics England PanelApp) PMID:30558719; strong (autosomal dominant, Labcorp Genetics (formerly Invitae)) PMID:600160 PMID:10338331

Identifier: MONDO:0011713
